Organism: Macaca mulatta
Source: Gene Ontology annotations
Aspect: biological process
Evidence codes: IEA electronic annotation

Genes annotated directly: involved in, IEA (4):
- ATP13A3 (ATPase 13A3)
- SLC22A1 (solute carrier family 22 member 1)
- SLC22A2 (solute carrier family 22 member 2)
- SLC47A1 (solute carrier family 47 member 1)

GO term: putrescine transport
The directed movement of putrescine into, out of or within a cell, or between cells, by means of some agent such as a transporter or pore. Putrescine is 1,4-diaminobutane, the polyamine formed by decarboxylation of ornithine and the metabolic precursor of spermidine and spermine.
Identifier: GO:0015847
Parent terms: is a polyamine transport
